polyamine transmembrane transporter activity
Danio rerio, Gene Ontology annotations

Enables the transfer of polyamines, organic compounds containing two or more amino groups, from one side of a membrane to the other.

Identifier: GO:0015203
Parent terms: is a transmembrane transporter activity
Child terms with annotated genes: ABC-type polyamine transporter activity (1); putrescine transmembrane transporter activity (1)
Aspect: molecular function
Evidence codes: IEA electronic annotation

Genes annotated directly (1):
- slc45a4b (solute carrier family 45 member 4b): enables, IEA

Further genes annotated to more specific terms (1):
- atp13a3 (ATPase 13A3)
